ligand-gated sodium channel activity
Sus scrofa, Gene Ontology annotations

Enables the transmembrane transfer of a sodium ion by a channel that opens when a specific ligand has been bound by the channel complex or one of its constituent parts.

Identifier: GO:0015280
Parent terms: is a sodium channel activity; is a ligand-gated monoatomic cation channel activity
Child terms with annotated genes: kainate selective glutamate receptor activity (3); pH-gated sodium channel activity (2)
Aspect: molecular function
Evidence codes: IBA biological aspect of ancestor; IEA electronic annotation

Genes annotated directly (6):
- ASIC5 (acid sensing ion channel subunit family member 5): contributes to, IBA
- ASIC4 (acid sensing ion channel subunit family member 4): contributes to, IBA
- GRIN1 (glutamate ionotropic receptor NMDA type subunit 1): enables, IEA
- TPCN2 (two pore segment channel 2): enables, IBA; IEA
- TPCN1 (two pore segment channel 1): enables, IEA
- ASIC1 (acid sensing ion channel subunit 1): enables, IEA

Genes annotated directly: contributes to, IBA | enables, IEA (6):
ASIC2, ASIC3, SCNN1G, SCNN1D, SCNN1A, SCNN1B

Further genes annotated to more specific terms (3):
GRIK2, GRIK3, GRIK5
